netrin-activated signaling pathway
Xenopus laevis, Gene Ontology annotations

The series of molecular signals initiated by the binding of a netrin protein to its receptor on the surface of the target cell, and ending with the regulation of a downstream cellular process, e.g. transcription. Netrins can act as chemoattractant signals for some cells and chemorepellent signals for others. Netrins also have roles outside of cell and axon guidance.

Identifier: GO:0038007
Synonyms: netrin signaling pathway; netrin-activated signal transduction pathway; netrin-activated signalling pathway; netrin-mediated signaling pathway
Parent terms: is a cell surface receptor signaling pathway
Aspect: biological process
Evidence codes: IEA electronic annotation

Genes annotated directly: acts upstream of or within, IEA (4):
- unc5b.L (unc-5 netrin receptor B L homeolog)
- unc5b.S (unc-5 netrin receptor B S homeolog)
- unc5c.L (unc-5 netrin receptor C L homeolog)
- unc5c.S (unc-5 netrin receptor C S homeolog)
